GO term: glutathione metabolic process
Species: Caenorhabditis elegans
Database: Gene Ontology annotations
Description: The chemical reactions and pathways involving glutathione, the tripeptide glutamylcysteinylglycine, which acts as a coenzyme for some enzymes and as an antioxidant in the protection of sulfhydryl groups in enzymes and other proteins; it has a specific role in the reduction of hydrogen peroxide (H2O2) and oxidized ascorbate, and it participates in the gamma-glutamyl cycle.
Identifier: GO:0006749
Synonyms: glutathione metabolism
Parent terms: is a modified amino acid metabolic process; is a sulfur compound metabolic process
Child terms with annotated genes: glutathione biosynthetic process (3); glutathione catabolic process (8)
Aspect: biological process
Evidence codes: IBA biological aspect of ancestor; IDA direct assay; IEA electronic annotation; ISS sequence or structural similarity; TAS traceable author statement

Genes annotated directly (8):
- gst-10 (Glutathione S-transferase P 10;glutathione transferase): involved in, IDA PMID:16164425; TAS PMID:16164425; IBA
- gstk-2 (Glutathione s-transferase kappa 2): involved in, IEA; IBA
- gstk-1 (Glutathione S-transferase kappa 1): involved in, IEA; IBA
- F22F7.7 (Gamma-glutamylcyclotransferase;glutathione-specific gamma-glutamylcyclotransferase): involved in, IEA
- cblc-1 (MMACHC-like protein): involved in, ISS
- ethe-1 (Metallo-beta-lactamase domain-containing protein): involved in, IEA; IBA
- gsr-1 (Glutathione reductase, mitochondrial): involved in, IDA PMID:27117030; IEA; IBA
- gst-4 (Glutathione S-transferase 4): involved in, IDA PMID:12757851; IBA

Genes annotated directly: involved in, IBA (49):
F55A11.6 F56A4.3 F56A4.4 gst-1 gst-11 gst-12 gst-13 gst-14 gst-15 gst-16 gst-17 gst-18 gst-19 gst-2 gst-20 gst-21 gst-22 gst-24 gst-26 gst-27 gst-28 gst-29 gst-3 gst-30 gst-31
gst-32 gst-33 gst-34 gst-35 gst-36 gst-37 gst-38 gst-39 gst-40 gst-41 gst-42 gst-43 gst-5 gst-6 gst-7 gst-8 gst-9 gsto-1 gsto-2 gsto-3 T07E3.3 W10C8.4 Y45G12C.3 Y53G8B.1

Genes annotated directly: involved in, IBA; IEA (4):
C02D5.4 gst-23 gst-25 gst-44

Further genes annotated to more specific terms (10):
gss-1 Y97E10AR.2 C53D5.5 Y7A9A.1 T19H12.6 gclm-1 Y38F2AR.12 H14N18.4 T03D8.6 gcs-1
